Organism: Mus musculus
Source: Mouse Genome Informatics, Mammalian Phenotype annotations of single-gene genotypes

Genes whose perturbation gives this phenotype (7):
- Dsg3 (desmoglein 3): Dsg3<sqk>/Dsg3<sqk> PMID:25542773
- Trp63 (transformation related protein 63): Trp63<tm2.1Aam>/Trp63<tm3Aam> PMID:23775923; Trp63<tm2.1Aam>/Trp63<tm3.1Aam> PMID:23775923
- Grhl3 (grainyhead like transcription factor 3): Grhl3<tm1Bogi>/Grhl3<tm1Bogi> PMID:16949565
- Nipal4 (NIPA-like domain containing 4): Nipal4<tm1Akih>/Nipal4<tm1Akih> PMID:29174370
- Sgpp1 (sphingosine-1-phosphate phosphatase 1): Sgpp1<tm1(KOMP)Vlcg>/Sgpp1<tm1(KOMP)Vlcg> PMID:23637227
- exf (exfoliative): exf/exf PMID:131843
- Noa (Naruto Otsuka atrichia): Noa/Noa<+>

Phenotype: thick epidermis stratum spinosum
increased thickness of the stratum spinosum; the polyhedral cell layer
Identifier: MP:0009474
Synonyms: thick epidermal spinous layer; thick prickle cell layer; thick spinous layer; thick stratum spinosum
Parent terms: is a abnormal epidermis stratum spinosum morphology
